Organism: Mus musculus
Source: MSigDB 2026.2.Mm, GO biological process

Members (7):
- Stat6 (signal transducer and activator of transcription 6)
- Cd300lf (CD300 molecule like family member F)
- Il4ra (interleukin 4 receptor, alpha)
- Il13 (interleukin 13)
- Jak1 (Janus kinase 1)
- Il13ra2 (interleukin 13 receptor, alpha 2)
- Il13ra1 (interleukin 13 receptor, alpha 1)

Gene set: GOBP_INTERLEUKIN_13_MEDIATED_SIGNALING_PATHWAY
interleukin-13-mediated signaling pathway
Exact source: GO:0035772
